cellular response to glyoxal
Bos taurus, Gene Ontology annotations

Any process that results in a change in state or activity of a cell (in terms of movement, secretion, enzyme production, gene expression, etc.) as a result of a glyoxal stimulus.

Identifier: GO:0036471
Parent terms: is a cellular response to aldehyde
Aspect: biological process
Evidence codes: IEA electronic annotation

Genes annotated directly (1):
- PARK7 (Parkinsonism associated deglycase): involved in, IEA
